Organism: Homo sapiens
Source: Probes & Drugs

Targets (5):
- CYP2C19 (cytochrome P450 family 2 subfamily C member 19): biochemical pActivity 5.8
- CYP2C9 (cytochrome P450 family 2 subfamily C member 9): biochemical pActivity 5.6
- CYP3A4 (cytochrome P450 family 3 subfamily A member 4): biochemical pActivity 4.8
- HTT (huntingtin): biochemical pActivity 5.4
- RORC (RAR related orphan receptor C): biochemical pActivity 4.65

Compound: PD226600
